# hsa-miR-378g

Organism: Homo sapiens
Source: Harmonizome dataset TargetScan Predicted Conserved microRNA Targets
Set type: microRNA
Association: target gene-microRNA associations predicted using conserved miRNA seed sequences
Measurement: association by computational motif search

Genes (317):
ETV1 GUCY1A2 KCNA5 BCL2L2 IFI30 PPM1A UBE2N POU3F1 ANK3 CACNA1I PAF1 IQSEC3 AKR1E2 FNDC3A RGSL1 ZNF3 NUAK1 ABAT PTPRH CELF6 CDC42SE1 RBP5 GLRA4 NOTCH2 HNRNPA2B1
DNAI4 TAL1 IQGAP1 PRKACA ZNF395 TPI1 SYT6 TMPRSS4 AHCYL1 TMEM266 ASB7 PIK3R5 ERI3 FBXO33 CRABP2 SPSB1 CMTM5 PDCD2 MYLK2 SEZ6L TCF4 RASSF1 VAMP2 CHD5 CD83
COL17A1 INPP5D PHKG2 OXSR1 SYT9 NAV1 RPS6KA1 INAVA ITGA5 RDH8 KLLN ZNF319 POLR2M FMNL3 PAG1 SPECC1L EIF4EBP2 CHRM1 RORC DNAJC21 ARHGAP5 TMPRSS5 CNIH2 ZHX3 REEP2
TAMALIN PELI3 NRARP PPP2R2A RIC3 LEF1 ZNF609 SPOP EXOC7 ZNF48 PJA2 SRSF7 APLP1 KATNIP UBTD1 CLCN6 FZD7 TMEM229B SMARCD2 POMGNT2 TCF7 HNRNPD CCDC184 NIPBL SHROOM4
LHFPL4 PARD6B ENG USF1 LDOC1 NCAN TMEM164 PLXNA4 RANBP17 NEK8 E2F1 FLVCR2 KCNK6 GAB2 LRRC38 LARP1 CRLF3 ZNF292 SRPRA HHLA2 MICOS10 PAQR4 NCOR1 SNAP29 CLSTN2
GDNF DMBX1 NAA60 SPECC1 NGEF CDS2 HECTD3 DRP2 CCNQ DLX4 MAP2K4 MRPS14 CDC25B COPS7B SETD6 STEAP2 AHCYL2 PGAP2 COBL PBX1 MYL3 PNKD KCNK2 IGFBP4 ANPEP
CDC20B LMLN TRIB3 FOXJ2 CASC3 ARHGEF26 PEA15 TMCC3 PLG RUSC2 AAK1 KCNH1 TFCP2L1 LRRTM3 TLN2 CISD3 GBA2 HSF5 PIM2 CLCNKB CHL1 CLCNKA LCNL1 STK40 SDHC
ETV6 FGD3 CMTM3 SERBP1 LRRC41 WASF2 ACAN KPNA4 SP1 SEMA5B IVD MAF TSR2 SCUBE3 CD5 ELAVL1 FBXL20 TBX15 DNAJB5 DCAF7 G6PC1 SRRM4 LRP4 DCDC2B TMPRSS13
SLC6A4 NECAB3 TFE3 IQSEC2 TGIF2 NFIX KCNJ5-AS1 MTCH1 KPNA6 CEP85 TSC22D3 ELAVL3 TSPAN18 ANKRD52 ZNF618 ATG7 GLG1 GALNT17 CFAP263 PROM2 CDK16 LIMD2 DBNDD1 SLC23A2 PEAK1
HES2 SLC38A12 SEMA4G BSDC1 HEYL THSD4 PHF21A TXLNG FAIM2 CDC25A SEMA3G CACNG8 TMEM135 SOCS7 SPCS3 PAQR5 DLG2 KHK UBTF SPRN ZMAT3 NEURL1B SUFU UBOX5 STX1B
PTGFRN TXLNA USP30 FBXO41 RIMS3 CRISPLD2 SLAIN2 ELK1 TMEM176B STN1 SHISA6 POR PLEKHM3 FRAS1 CREBL2 RAP2C ADARB2 BCL2 ZDHHC9 RUNX1T1 UNC5CL KITLG RASGRF1 GDF6 GNE
ZDHHC18 SBK1 GARRE1 PAX5 LMX1B RARG TMUB1 PTPN14 ACE TRIM67 KCNIP3 CBX6 PCDH11Y NALF2 BMF ATG13 CYP26B1 SDK2 UMPS TOR1AIP2 FOXN3 ADAT2 ATP2B2 RBFOX2 TRABD2B
CPEB3 GIPC3 N4BP3 TIA1 GFRA1 SYNJ2BP ELFN2 DNAJB2 HCN4 DAAM2 LDLRAD2 HIC2 DCP1A SLC46A1 HIF1AN SPN PML

Link: http://www.targetscan.org/cgi-bin/targetscan/vert_70/targetscan.cgi?mirg=hsa-miR-378g
